# interleukin-18 receptor activity (GO:0042008)

Organism: Mus musculus
Source: miEAA, GO Annotations indirect mature

microRNAs (26):
- mmu-miR-1187
- mmu-miR-1188-5p
- mmu-miR-1198-5p
- mmu-miR-140-5p
- mmu-miR-297a-5p
- mmu-miR-297b-5p
- mmu-miR-297c-5p
- mmu-miR-30a-5p
- mmu-miR-30b-5p
- mmu-miR-30c-5p
- mmu-miR-30d-5p
- mmu-miR-30e-5p
- mmu-miR-329-3p
- mmu-miR-362-3p
- mmu-miR-384-5p
- mmu-miR-466a-5p
- mmu-miR-466d-5p
- mmu-miR-466e-5p
- mmu-miR-466i-3p
- mmu-miR-466i-5p
- mmu-miR-466k
- mmu-miR-466l-5p
- mmu-miR-466p-5p
- mmu-miR-511-3p
- mmu-miR-675-3p
- mmu-miR-876-3p
